Gene set: MGME1
Species: Homo sapiens
Database: Harmonizome dataset Pathway Commons Protein-Protein Interactions
Description: mitochondrial genome maintenance exonuclease 1.  (NCBI Entrez Gene Database, 92667)
Link: http://www.ncbi.nlm.nih.gov/gene/92667
Set type: interacting protein
Association: protein-protein associations from low-throughput or high-throughput protein-protein interaction data
Measurement: association by data aggregation

Genes (782):
A1CF, ACLY, ACOT8, ADRM1, AGK, AHNAK, AIMP1, AIMP2, AKAP8L, ALG1, ALKBH2, ALYREF, ANKRD30B, ANXA2, AP1G1, API5, APOBEC3C, APTX, ARID3A, ARID3B, ASCC3, ASF1A, ASPH, ATAD3A, ATF2,
ATP1A1, ATP2A2, ATP5F1A, ATP5F1B, ATP5F1C, ATP5F1D, ATP5MF, ATP5MK, ATP5PB, ATP5PO, ATXN10, ATXN2L, AUH, AURKB, AZU1, BAG2, BANF1, BCLAF1, BPIFC, BSG, BUD23, BUD31, C19orf53, C1QBP, CAD,
CALR, CAMK2G, CAMSAP3, CANX, CAPRIN1, CAVIN1, CCAR1, CCDC59, CCDC85C, CCDC88C, CCT2, CCT3, CCT4, CCT5, CCT6A, CDC42, CDC42EP1, CDC5L, CDH1, CDIPT, CELF1, CEPT1, CFL1, CHCHD1, CHD3,
CHD4, CHERP, CHTF18, CIRBP, CKAP4, CKAP5, CLN6, CLPP, CLPX, CMAS, CMSS1, CNBP, COA5, COL17A1, COLGALT1, COPA, COPB1, COPG2, COXFA4, CPSF1, CPSF2, CPSF6, CPSF7, CPT1A, CRCP,
CRYBG1, CSDE1, CSTF1, CSTF2, CSTF3, CTNND1, CTSG, CWF19L2, CYB5R3, DAP3, DARS1, DARS2, DAZAP1, DBR1, DDB1, DDB2, DDOST, DDX1, DDX17, DDX18, DDX21, DDX23, DDX28, DDX3X, DDX46,
DDX47, DDX5, DDX50, DDX54, DDX55, DDX56, DDX6, DECR2, DHX15, DHX16, DHX9, DIS3, DIS3L2, DKC1, DLD, DLST, DNAJA1, DNAJA2, DNAJA4, DNAJB1, DNAJB11, DNAJC9, DPM1, DR1, DRAP1,
DTYMK, DUS3L, ECPAS, EEF1A1, EEF1E1, EFTUD2, EHHADH, EIF2S1, EIF2S2, EIF2S3, EIF3A, EIF3B, EIF3C, EIF3D, EIF3E, EIF3F, EIF3G, EIF3H, EIF3I, EIF3K, EIF3L, EIF3M, EIF4B, EIF4G1, EIF4H,
ELAVL1, ELOC, EMD, EMG1, EML4, ENO1, EPB41, EPB41L1, EPB41L5, EPRS1, ERH, ERI1, ERP44, ESYT2, EWSR1, EXOSC4, EXOSC5, EXOSC6, EXOSC7, FAF2, FAM120A, FANCI, FAR1, FASTKD2, FBL,
FGFBP1, FIP1L1, FKBP8, FMR1, FN1, FOXK1, FOXK2, FTSJ3, FUBP1, FUBP3, FUS, FXR1, G3BP1, G3BP2, GANAB, GATAD2A, GCDH, GCN1, GDF15, GEMIN5, GFAP, GLUD1, GPATCH4, GRSF1, GTF2I,
GTF3C1, GTF3C3, GTF3C5, GTF3C6, GTPBP10, GVINP1, H1-0, H1-1, H1-10, H1-2, H1-3, H1-4, H1-5, H2BC1, H4C6, HACD3, HADHA, HADHB, HAX1, HDLBP, HEATR1, HEXIM1, HIGD1A, HMGA1, HMGA2,
HMGB1, HMGB2, HMGB3, HNF1A, HNF4A, HNRNPA0, HNRNPA1, HNRNPA2B1, HNRNPA3, HNRNPAB, HNRNPC, HNRNPD, HNRNPDL, HNRNPF, HNRNPH1, HNRNPH3, HNRNPK, HNRNPL, HNRNPLL, HNRNPM, HNRNPR, HNRNPU, HNRNPUL2, HP1BP3, HPSE,
HSD17B12, HSD17B4, HSPA1B, HSPA1L, HSPA4, HSPA4L, HSPA5, HSPA8, HSPA9, HSPBP1, HSPH1, HTATSF1, HUWE1, HYOU1, IARS1, IFI16, IFIH1, IGF2BP1, IGF2BP2, IGF2BP3, ILF2, ILF3, IMMT, IMPDH2, IPO7,
IQGAP1, IRS4, KARS1, KCTD12, KDELR2, KHDRBS1, KHSRP, KIFC1, KPNA2, KPNB1, LAD1, LAGE3, LAMA5, LARP1, LARP4, LARS1, LDHA, LDHB, LETM1, LIG3, LIN28B, LIN7C, LLGL2, LRPPRC, LRRC59,
LSG1, LSM1, LSM14A, LSM14B, LSM2, LSM3, LSM6, LSM7, LYPLAL1, LYZ, LZTR1, MACF1, MAD2L1, MAGEA11, MAGED1, MAGED2, MAIP1, MAP4, MARCKS, MARK2, MARS1, MAT2A, MATR3, MBD3, MCM3,
MCM4, MCM5, MED1, METTL17, MICOS13, MICU1, MLF2, MNDA, MOGS, MORF4L2, MPG, MRM1, MRPL11, MRPL16, MRPL40, MRPL48, MRPS11, MRPS14, MRPS18B, MRPS18C, MRPS2, MRPS23, MRPS27, MRPS28, MRPS31,
MRPS34, MRPS35, MRPS7, MRPS9, MSH2, MSH3, MSH6, MSI2, MTA1, MTA2, MTDH, MTHFD1, MTHFD2, MTREX, NAA38, NARS2, NAT10, NDUFA8, NELFB, NFAT5, NOA1, NOL7, NONO, NOP14, NOP16,
NOP53, NPM1, NSUN2, NUCLEOLIN, NUDT21, NUFIP2, NUP205, NUP93, NUSAP1, NXF1, OGDH, OSBPL8, OSGEP, PABPC1, PABPN1, PARP1, PARP2, PATL1, PATZ1, PCBP1, PCBP2, PCMT1, PECR, PEG10, PEG3,
PELO, PES1, PGRMC1, PHB1, PHB2, PI4KA, PKP3, PLEC, PLK1, PLOD3, PNKP, PNN, PNO1, PNPLA6, POLB, POLD1, POLD3, POLDIP2, POLDIP3, POLG, POLG2, POLR1A, POLR1C, POLR1G, POLR2A,
POLR2B, POLR2C, POLR2D, POLR2E, POLR2H, POLR2I, POLR3A, POLR3B, POLR3C, POLR3D, POLR3E, POLR3F, POLR3H, POLRMT, POU2F1, PPIA, PPIG, PPIL4, PPP1CA, PPP1R10, PPP2CA, PPP2R5C, PPP2R5E, PPP6C, PPP6R3,
PRKDC, PRMT1, PRPF19, PRPF3, PRPF31, PRPF4, PRPF6, PRPF8, PRRC2A, PRRC2C, PSIP1, PSMC2, PSMC5, PSMD3, PSPC1, PTBP1, PTBP3, PTCD3, PTMA, PTRH1, PUF60, QARS, RAB1B, RAB7A, RALY,
RAMAC, RANBP2, RARS1, RARS2, RBBP7, RBM10, RBM14, RBM15, RBM17, RBM19, RBM26, RBM27, RBM28, RBM3, RBM39, RBM4, RBM42, RBMS1, RBMX, RCN2, RECQL, REPIN1, RFC1, RFC2, RFC3,
RFC4, RFC5, RHBDD2, RNASE3, RNASEH1, RNMT, RPA1, RPA2, RPA3, RPL13, RPL17, RPL18, RPL19, RPL21, RPL22, RPL23, RPL23A, RPL24, RPL26, RPL27, RPL27A, RPL29, RPL3, RPL31, RPL32,
RPL35, RPL36A, RPL37, RPL38, RPL4, RPL5, RPL6, RPL7, RPL7A, RPL8, RPLP0, RPLP1, RPLP2, RPN1, RPN2, RPP38, RPS10, RPS11, RPS12, RPS13, RPS14, RPS15A, RPS17, RPS18, RPS2,
RPS23, RPS24, RPS25, RPS26, RPS27, RPS28, RPS29, RPS3, RPS3A, RPS4X, RPS4Y1, RPS4Y2, RPS6, RPS7, RPS8, RPS9, RPUSD3, RRP12, RSL1D1, RTCB, RTRAF, RUVBL1, RUVBL2, S100A10, S100A11,
SAFB2, SART1, SATB1, SCO2, SDF2L1, SDF4, SDHA, SEC22B, SEC61A1, SEC61B, SEPTIN2, SEPTIN7, SEPTIN9, SERBP1, SET, SF3A1, SF3A2, SF3A3, SF3B1, SF3B2, SF3B3, SF3B4, SF3B5, SFPQ, SGPL1,
SHMT2, SLC16A1, SLC1A3, SLC1A5, SLC25A1, SLC25A10, SLC25A11, SLC25A12, SLC25A13, SLC25A19, SLC25A21, SLC25A22, SLC25A3, SLC25A33, SLC25A4, SLC25A6, SLC2A1, SLC39A7, SLC3A2, SLC7A5, SLIRP, SMARCA5, SMARCAL1, SMARCC1, SMC3,
SMC4, SND1, SNRNP200, SNRNP70, SNRPA1, SNRPB2, SNRPD1, SNRPD2, SNRPD3, SNRPF, SOX15, SOX9, SPATS2L, SPTLC1, SREK1, SRP14, SRP9, SRPRB, SRSF1, SRSF11, SRSF2, SRSF3, SRSF4, SRSF5, SRSF6,
SRSF7, SSB, SSBP1, SSR1, SSR3, SSR4, SSRP1, ST13P4, STAT1, STAT2, STAT3, STIP1, STRAP, STT3A, STUB1, SUB1, SUPT5H, SYMPK, SYNCRIP, SYNE1, TAF15, TARDBP, TARS2, TCP1, TDRD5,
TECR, TFAM, TFB2M, TFPI, THAP11, THOC2, THRAP3, TIA1, TIAL1, TIMM13, TIMM23, TIMM50, TIMMDC1, TMA7, TMED10, TMEM109, TMEM214, TMEM33, TMPO, TOMM22, TOMM70, TOP1, TOP3A, TOX4, TP53,
TPI1, TRA2B, TRAFD1, TRAP1, TRIM25, TRIM28, TRIM29, TRMT112, TRMT6, TRMT61A, TSLIG2, TSLIG3A, TSLIG3B, TUBA1A, TUBA1B, TUBA1C, TUBB, TUBB2B, TUBB3, TUBB4A, TUBB4B, TUBB6, TUFM, U2AF1, U2AF2,
U2SURP, UBA52, UBC, UBE2S, UHRF1, USP10, USP39, USP7, VCP, VDAC1, VIM, WDR6, XPO1, XPO5, XPOT, XRCC1, XRCC5, XRCC6, XRN2, YARS2, YBX1, YBX3, YTHDF1, YTHDF3, YWHAE,
ZC2HC1A, ZC3H15, ZC3H4, ZC3HAV1, ZCCHC8, ZFP91, ZNF787
